# 1st branchial pouch

Organism: Mus musculus
Source: Alliance of Genome Resources curated wild-type expression
Aspect: anatomical structure

Genes expressed here (36):
- Barx1 (BarH-like homeobox 1): (TS19, RNA in situ) PMID:7669690
- Barx2 (BarH-like homeobox 2): (TS17, RNA in situ) PMID:9122247
- Bmp4 (bone morphogenetic protein 4): (TS14, RNA in situ) PMID:1893873
- Casp3 (caspase 3): (TS16, immunohistochemistry) PMID:37345578
- Casr (calcium-sensing receptor): (TS17, RNA in situ) PMID:17382312
- Ccn2 (cellular communication network factor 2): (TS13, RNA in situ) PMID:15376321
- Cyp26a1 (cytochrome P450, family 26, subfamily a, polypeptide 1): (TS17, RNA in situ) PMID:10354487
- Daam1 (dishevelled associated activator of morphogenesis 1): (TS15, RNA in situ) PMID:15533824; (TS17, RNA in situ) PMID:15533824
- Edn1 (endothelin 1): (TS15, RNA in situ) PMID:9449664
- Esrp1 (epithelial splicing regulatory protein 1): (TS17, RNA in situ) PMID:23233200; (TS13, RNA in situ) PMID:23233200
- Etv5 (ets variant 5): (TS15, RNA in situ) PMID:11578874
- Eya4 (EYA transcriptional coactivator and phosphatase 4): (TS17, RNA in situ) PMID:18219393
- Fgf4 (fibroblast growth factor 4): (TS14, RNA in situ) PMID:1618140
- Foxf1 (forkhead box F1): (TS19, knock-in reporter) PMID:12711542
- Foxi3 (forkhead box I3): (TS15, RNA in situ) PMID:15376323; (TS13, RNA in situ) PMID:15376323; 1 more
- Gbx2 (gastrulation brain homeobox 2): (TS15, RNA in situ) PMID:8601031
- Hes1 (hes family bHLH transcription factor 1): (TS12, RNA in situ) PMID:8892234
- Isl1 (ISL1 transcription factor, LIM/homeodomain): (TS15, RNA in situ) PMID:22087235; (TS17, RNA in situ) PMID:22087235
- Nkx2-3 (NK2 homeobox 3): (TS16, knock-in reporter) PMID:12141427
- Nodal (nodal growth differentiation factor): (TS16, knock-in reporter) PMID:16564040
- Pax1 (paired box 1): (TS15, RNA in situ) PMID:7649395; (TS15, RNA in situ) PMID:20230268; 8 more
- Pax9 (paired box 9): (TS19, RNA in situ) PMID:7649395; (TS17, RNA in situ) PMID:7649395; 2 more
- Pcsk6 (proprotein convertase subtilisin/kexin type 6): (TS17, RNA in situ) PMID:9291583
- Plet1 (placenta expressed transcript 1): (TS15, RNA in situ) PMID:18195351
- Ptch1 (patched 1): (TS19, RNA in situ) PMID:15680353; (TS15, RNA in situ) PMID:15680353
- Ptprm (protein tyrosine phosphatase receptor type M): (TS15, knock-in reporter) PMID:12895029
- Rhob (ras homolog family member B): (TS17, RNA in situ) PMID:10906464
- Rhox4b (reproductive homeobox 4B): (TS16, RNA in situ) PMID:14648851
- Rspo2 (R-spondin 2): (TS13, RNA in situ) PMID:17035101
- Sema3d (sema domain, immunoglobulin domain (Ig), short basic domain, secreted, (semaphorin) 3D): (TS15, knock-in reporter) PMID:30979723
- Shh (sonic hedgehog signaling molecule): (TS19, RNA in situ) PMID:15680353; (TS17, RNA in situ) PMID:15680353
- Sox2 (SRY (sex determining region Y)-box 2): (TS15, RNA in situ) PMID:22087235
- Sp5 (trans-acting transcription factor 5): (TS17, RNA in situ) PMID:11231070
- Spred2 (sprouty-related EVH1 domain containing 2): (TS12, RNA in situ) PMID:20882678; (TS12, knock-in reporter) PMID:20882678
- Tle4 (transducin-like enhancer of split 4): (TS12, RNA in situ) PMID:8892234
- Vgll2 (vestigial like family member 2): (TS15, RNA in situ) PMID:20230268; (TS15, RNA in situ) PMID:14516696

Further genes annotated to more specific terms (8):
- Cd44 (CD44 antigen)
- Cdkn1a (cyclin dependent kinase inhibitor 1A)
- Fgf15 (fibroblast growth factor 15)
- Fgf3 (fibroblast growth factor 3)
- Fgf8 (fibroblast growth factor 8)
- Nbl1 (NBL1, DAN family BMP antagonist)
- Otx2 (orthodenticle homeobox 2)
- Tgfb2 (transforming growth factor, beta 2)

Identifier: EMAPA:16124
Parent terms: is a branchial pouch; part of 1st branchial arch
Child terms with annotated genes: 1st branchial pouch endoderm (14)
